GO term: glucuronate-2-sulfatase activity
Species: Sus scrofa
Database: Gene Ontology annotations
Description: Catalysis of the hydrolysis of the 2-sulfate groups of the 2-O-sulfo-D-glucuronate residues of chondroitin sulfate, heparin and heparitin sulfate.
Identifier: GO:0015024
Synonyms: glucuronate-2-sulphatase activity
Parent terms: is a sulfuric ester hydrolase activity
Aspect: molecular function
Evidence codes: IBA biological aspect of ancestor; IEA electronic annotation

Genes annotated directly (1):
- ARSK (arylsulfatase family member K): enables, IEA; IBA
